Organism: Homo sapiens
Source: Enrichr library lncHUB lncRNA Co-Expression
Set type: genes whose expression correlates most with the named gene across public RNA-seq samples
Resource: https://amp.pharm.mssm.edu/lnchub/

Genes (100):
ATG16L2, ANKRD36B, CARF, ZNF333, P2RY8, SPATA31G1, GOLGA8K, SPDYE2B, MPO, TUT4, CEBPE, NKTR, CSF3R, ZNF852, NPIPB8, SPDYE16, OGT, VSTM1, AZU1, SYNE3, CHD9, ZNF546, SPDYE1, ZNF70, KANSL1,
RC3H1, ANKRD36, ATXN3, SPDYE9, ANKRD28, GAB3, NFE2, POU5F2, ATP8B4, SPDYE5, INO80D, BTBD18, SPDYE21, HACD4, ZNF141, ZNF808, TEC, AGAP5, SHPRH, ANKRD18A, ADGRE2, ELANE, FAM186B, MAMDC2, ARMH1,
SPDYE6, NPIPB9, GOLGA8R, VPS13C, ZNF493, TSSK4, LRRC37A2, TAS2R43, LRRC37A, ANKAR, RAB44, ARL17B, RGL4, SPDYE2, ZMYM6, C11orf65, PIKFYVE, ZNF660, CCDC200, CARD8, ANKRD44, BAZ2B, AGAP9, OCLM, ARL17A,
ZNF445, SPDYE8, RFX8, PTAR1, TNRC6B, N4BP2L2, SREK1, ARID1B, PKD2L2, KLHDC1, CENPC, ZNF154, GCNT7, CST7, AGO4, NTNG2, AGO3, PRSS57, ZNF573, SPN, ELF2, MACF1, NUTM2G, DENND3, EBLN2

Set: MAMDC2-AS1
